# acyl-CoA metabolic process

Organism: Pseudomonas aeruginosa PAO1
Source: Gene Ontology annotations
Aspect: biological process
Evidence codes: IBA biological aspect of ancestor; IEA electronic annotation

The chemical reactions and pathways involving acyl-CoA, any derivative of coenzyme A in which the sulfhydryl group is in thiolester linkage with an acyl group.

Genes annotated directly (2):
- tesB (acyl-CoA thioesterase II): involved in, IEA; IBA
- PA2871 (hypothetical protein): involved in, IEA; IBA

Genes annotated directly: involved in, IBA (5):
PA5519 PA3741 PA0449 PA2693 PA5371

Further genes annotated to more specific terms (16):
gcdH, ackA, accD, sucC, PA3417, aceF, pta, acsB, PA4150, PA2555, PA5445, PA3389, accC, PA5436, acsA1, accA

Identifier: GO:0006637
Synonyms: acyl-CoA metabolism
Parent terms: is a nucleoside phosphate metabolic process; is a sulfur compound metabolic process; is a purine-containing compound metabolic process
Child terms with annotated genes: acetyl-CoA metabolic process (9); succinyl-CoA metabolic process (1); fatty-acyl-CoA metabolic process (1); L-methylmalonyl-CoA metabolic process (1); acyl-CoA biosynthetic process (13); malonyl-CoA metabolic process (4)
